Relations of Homo sapiens P2RY2 in MSigDB transcription factor motif sets, through Pathway Commons

P2RY2 has its expression controlled by E2F1; FOXO4; LEF1; MYB.